GO term: anatomical structure formation involved in morphogenesis
Species: Bos taurus
Database: Gene Ontology annotations
Description: The developmental process pertaining to the initial formation of an anatomical structure from unspecified parts. This process begins with the specific processes that contribute to the appearance of the discrete structure and ends when the structural rudiment is recognizable. An anatomical structure is any biological entity that occupies space and is distinguished from its surroundings. Anatomical structures can be macroscopic such as a carpel, or microscopic such as an acrosome.
Identifier: GO:0048646
Synonyms: formation of an anatomical structure involved in morphogenesis
Parent terms: is a developmental process; part of anatomical structure morphogenesis
Child terms with annotated genes: angiogenesis (111); formation of primary germ layer (44); somitogenesis (13); blastocyst formation (9); neural fold formation (1); lymphangiogenesis (7); germinal center formation (4); heart valve formation (7); cardiac chamber formation (6); endocardial cushion formation (8); cellularization (2); retina layer formation (8); cellular component assembly involved in morphogenesis (62); notochord formation (1); neural crest formation (9); prechordal plate formation (1); neural fold elevation formation (1); central nervous system formation (2); hindbrain formation (1); cerebellum formation (1); cranial nerve formation (8); cerebellar granular layer formation (3); cerebellar molecular layer formation (1); cerebellar Purkinje cell layer formation (1); cerebellar cortex formation (5); layer formation in cerebral cortex (4); platelet formation (7); otolith formation (2); tube formation (30); adrenal cortex formation (1); tendon formation (2); animal organ formation (8); formation of anatomical boundary (1); Spemann organizer formation (3); limb bud formation (3); endocardium formation (1); trabecula formation (5); ectodermal placode formation (4); embryonic camera-type eye formation (5); fungiform papilla formation (1); renal vesicle formation (1); primitive streak formation (2); amelogenesis (12); dentinogenesis (1); morula formation (1)
Aspect: biological process
Further genes annotated only to more specific terms: 334
Evidence codes: IEA electronic annotation; ISS sequence or structural similarity

Genes annotated directly (1):
- GATA3 (GATA binding protein 3): involved in, ISS

Genes annotated directly: involved in, IEA (9):
- ADGRG1 (adhesion G protein-coupled receptor G1)
- EFNB2 (ephrin B2)
- FAT3 (FAT atypical cadherin 3)
- LRP6 (LDL receptor related protein 6)
- MMP2 (matrix metallopeptidase 2)
- NOTCH3 (notch receptor 3)
- PROX2 (prospero homeobox 2)
- TCAP (titin-cap)
- ZFPM1 (zinc finger protein, FOG family member 1)
